# intracellular magnesium ion homeostasis

Organism: Candida albicans SC5314
Source: Gene Ontology annotations
Aspect: biological process
Evidence codes: IBA biological aspect of ancestor

A homeostatic process involved in the maintenance of a steady state level of magnesium ions within a cell.

Genes annotated directly (2):
- ALR1 (Mg(2+) transporter): involved in, IBA
- MNR2 (putative Mg(2+) transporter): involved in, IBA

Identifier: GO:0010961
Synonyms: cellular magnesium ion homeostasis
Parent terms: is a magnesium ion homeostasis; is a intracellular monoatomic cation homeostasis
